microRNA set: Myo5a
Species: Mus musculus
Database: miEAA, NPInter mature

microRNAs (5):
mmu-miR-744-3p, mmu-miR-409-3p, mmu-miR-145a-3p, mmu-miR-145b, mmu-miR-1898
